mitotic recombination: increased rate
Saccharomyces cerevisiae S288C, Saccharomyces Genome Database phenotype annotations

Measures of the rate of recombination or total recombination observed during the mitotic cell cycle.

Genes whose perturbation gives this phenotype (49):
- TCB2 (tricalbin): null, heterozygous diploid, elevated global mutation frequency with increased frequency of recombination/truncations indicative  PMID:30700905
- UME6 (DNA-binding transcriptional regulator UME6): null, heterozygous diploid, elevated global mutation frequency with increased frequency of recombination/truncations indicative  PMID:30700905
- PKC1 (protein kinase C): conditional, classical genetics, YEPD | semipermissive temperature (30°C) PMID:8065337
- SIR2 (NAD-dependent histone deacetylase SIR2): null, classical genetics, increased rDNA recombination rate PMID:25822194
- VTH2 (signal sequence-binding protein): null, heterozygous diploid, elevated global mutation frequency with increased frequency of recombination/truncations indicative  PMID:30700905
- NOG1 (putative GTPase NOG1): null, heterozygous diploid, elevated global mutation frequency with increased frequency of recombination/truncations indicative  PMID:30700905
- IML2 (Iml2p): null, heterozygous diploid, elevated global mutation frequency with increased frequency of recombination/truncations indicative  PMID:30700905
- RAD27 (multifunctional nuclease RAD27): null, classical genetics, increased rate of spontaneous mitotic intrachomosomal recombination; 15-30 fold PMID:7876174
- CTF8 (Ctf8p): conditional, classical genetics, semi-permissive temperature (32°C), >3-fold increase in recombination frequency in the ts mutant in cells overexpressing the human cytid PMID:41662397
- REA1 (AAA family ATPase midasin): null, heterozygous diploid, elevated global mutation frequency with increased frequency of recombination/truncations indicative  PMID:30700905
- TEL1 (DNA-binding protein kinase TEL1): null, heterozygous diploid, elevated global mutation frequency with increased frequency of recombination/truncations indicative  PMID:30700905
- POM152 (Pom152p): null, heterozygous diploid, elevated global mutation frequency with increased frequency of recombination/truncations indicative  PMID:30700905
- SWE1 (tyrosine protein kinase SWE1): null, heterozygous diploid, elevated global mutation frequency with increased frequency of recombination/truncations indicative  PMID:30700905
- GEM1 (ERMES complex Ca(2+)-binding regulatory GTPase GEM1): null, heterozygous diploid, elevated global mutation frequency with increased frequency of recombination/truncations indicative  PMID:30700905
- MSH2 (mismatch repair ATPase MSH2): null, heterozygous diploid, elevated global mutation frequency with increased frequency of recombination/truncations indicative  PMID:30700905
- VBA4 (Vba4p): null, heterozygous diploid, elevated global mutation frequency with increased frequency of recombination/truncations indicative  PMID:30700905
- TSA1 (thioredoxin peroxidase TSA1): null, heterozygous diploid, elevated global mutation frequency with increased frequency of recombination/truncations indicative  PMID:30700905
- NDE1 (NADH-ubiquinone reductase (H(+)-translocating) NDE1): null, heterozygous diploid, elevation in the frequency of recombination/truncations indicative of genetic instability PMID:30700905
- TOR1 (phosphatidylinositol kinase-related protein kinase TOR1): null, heterozygous diploid, elevated global mutation frequency with increased frequency of recombination/truncations indicative  PMID:30700905
- RAD1 (ssDNA endodeoxyribonuclease RAD1): null, heterozygous diploid, elevated global mutation frequency with increased frequency of recombination/truncations indicative  PMID:30700905
- PCD1 (8-oxo-dGTP diphosphatase): null, heterozygous diploid, elevated global mutation frequency with increased frequency of recombination/truncations indicative  PMID:30700905
- PAC10 (tubulin-binding prefolding complex subunit PAC10): null, heterozygous diploid, elevated global mutation frequency with increased frequency of recombination/truncations indicative  PMID:30700905
- NAB3 (Nab3p): null, heterozygous diploid, elevated global mutation frequency with increased frequency of recombination/truncations indicative  PMID:30700905
- RFC1 (replication factor C subunit 1): conditional, homozygous diploid, permissive temperature (30°C), 20-fold increase in the rate of mitotic recombination PMID:8264593
- TAO3 (Tao3p): null, heterozygous diploid, elevated global mutation frequency with increased frequency of recombination/truncations indicative  PMID:30700905; null, heterozygous diploid, elevation in the frequency of recombination/truncations indicative of elevated genetic instability PMID:30700905
- PSF1 (DNA replication protein PSF1): reduction of function, classical genetics PMID:33322195
- RPN12 (proteasome regulatory particle lid subunit RPN12): conditional, homozygous diploid PMID:8143766
- BNI1 (formin BNI1): null, heterozygous diploid, elevated global mutation frequency with increased frequency of recombination/truncations indicative  PMID:30700905
- ATG2 (Atg2p): null, heterozygous diploid, elevated global mutation frequency with increased frequency of recombination/truncations indicative  PMID:30700905
- YAK1 (serine/threonine protein kinase YAK1): null, heterozygous diploid, elevated global mutation frequency with increased frequency of recombination/truncations indicative  PMID:30700905
- VTC4 (Vtc4p): null, classical genetics, frequency of homologous recombination increased relative to wt, indicative of genomic instability PMID:27072996
- SCC2 (cohesin-loading factor complex subunit SCC2): null, heterozygous diploid, elevated global mutation frequency with increased frequency of recombination/truncations indicative  PMID:30700905
- SEC16 (COPII coat assembly protein SEC16): null, heterozygous diploid, elevated global mutation frequency with increased frequency of recombination/truncations indicative  PMID:30700905
- RQC2 (Rqc2p): null, heterozygous diploid, elevated global mutation frequency with increased frequency of recombination/truncations indicative  PMID:30700905; null, heterozygous diploid, elevation in the frequency of recombination/truncations indicative of genetic instability PMID:30700905
- MOB2 (Mob2p): conditional, classical genetics, semi-permissive temperature (32°C), >2-fold increase in recombination frequency in the ts mutant in cells overexpressing the human cytid PMID:41662397
- ESC2 (Esc2p): null, classical genetics, elevated rate of gene conversion PMID:19158388
- DDL1 (putative carboxylic ester hydrolase): null, heterozygous diploid, elevated global mutation frequency with increased frequency of recombination/truncations indicative  PMID:30700905
- DYN1 (dynein heavy chain): null, heterozygous diploid, elevated global mutation frequency with increased frequency of recombination/truncations indicative  PMID:30700905
- SVP26 (Svp26p): null, heterozygous diploid, elevated global mutation frequency with increased frequency of recombination/truncations indicative  PMID:30700905
- YTA7 (chromatin segregase YTA7): null, classical genetics, significant increase in spontaneous levels of homologous recombination PMID:34471130; reduction of function, classical genetics, significant increase in spontaneous levels of homologous recombination PMID:34471130
- SGS1 (ATP-dependent DNA helicase SGS1): null, classical genetics, elevated rate of gene conversion PMID:19158388
- CRZ1 (DNA-binding transcription factor CRZ1): null, heterozygous diploid, elevated global mutation frequency with increased frequency of recombination/truncations indicative  PMID:30700905
- MGS1 (ssDNA-dependent ATPase MGS1): null, classical genetics, 3-fold increase in His+ Ade+ and 5.6-fold increase in His+ Ade- intrachromosomal mitotic recombinant PMID:11459965; overexpression, classical genetics, 5-fold increase in the spontaneous His+ recombination frequency, measuring His+ Ade- intrachromosoma PMID:11459965; null, homozygous diploid, 3.7-fold increase in the interchromosomal recombination rate in diploids containing his4B and his4X  PMID:11459965
- RAD6 (E2 ubiquitin-conjugating protein RAD6): reduction of function, homozygous diploid PMID:7038392
- SPC42 (Spc42p): null, heterozygous diploid, large increased in the rate of recombination, based on a canavanine resistance assay PMID:23825022
- POL31 (DNA-directed DNA polymerase delta subunit POL31): conditional, classical genetics, 16X that of wild type PMID:7567461
- RPO21 (DNA-directed RNA polymerase II core subunit RPO21): null, heterozygous diploid, elevated global mutation frequency with increased frequency of recombination/truncations indicative  PMID:30700905
- MOT1 (DNA-binding ATPase): conditional, classical genetics, semi-permissive temperature (32°C), >10-fold increase in recombination frequency in the ts mutant in cells overexpressing the human cyti PMID:41662397
- CIN1 (Cin1p): null, heterozygous diploid, elevated global mutation frequency with increased frequency of recombination/truncations indicative  PMID:30700905
